KRTAP4-4 (Homo sapiens): relations recorded in MSigDB transcription factor motif sets

KRTAP4-4 has its expression controlled by FOXO4.